Organism: Homo sapiens
Source: Harmonizome dataset GDSC Cell Line Gene Expression Profiles
Set type: cell line
Association: gene-cell line associations by differential expression of gene across cell lines
Measurement: gene expression by microarray

High expression (111):
- ERCC6 (ERCC excision repair 6, chromatin remodeling factor)
- AFAP1 (actin filament associated protein 1)
- SEC23A (SEC23 homolog A, COPII component)
- NEK7 (NIMA related kinase 7)
- RIMS1 (regulating synaptic membrane exocytosis 1)
- MS4A12 (membrane spanning 4-domains A12)
- FGF1 (fibroblast growth factor 1)
- SH2D4A (SH2 domain containing 4A)
- OXTR (oxytocin receptor)
- ACAT2 (acetyl-CoA acetyltransferase 2)
- GMFB (glia maturation factor beta)
- CUL4B (cullin 4B)
- PRPS1 (phosphoribosyl pyrophosphate synthetase 1)
- PLIN3 (perilipin 3)
- CCDC81 (coiled-coil domain containing 81)
- PGRMC2 (progesterone receptor membrane component 2)
- CDH10 (cadherin 10)
- CPA3 (carboxypeptidase A3)
- AOX1 (aldehyde oxidase 1)
- MYL6 (myosin light chain 6)
- RDH14 (retinol dehydrogenase 14)
- FDPS (farnesyl diphosphate synthase)
- BEX3 (brain expressed X-linked 3)
- KIF23 (kinesin family member 23)
- TMEM43 (transmembrane protein 43)
- CNN1 (calponin 1)
- CHRDL1 (chordin like 1)
- FHL2 (four and a half LIM domains 2)
- NMT2 (N-myristoyltransferase 2)
- ERCC2 (ERCC excision repair 2, TFIIH core complex helicase subunit)
- MKRN2 (makorin ring finger protein 2)
- TACC1 (transforming acidic coiled-coil containing protein 1)
- RTN4 (reticulon 4)
- HERC4 (HECT and RLD domain containing E3 ubiquitin protein ligase 4)
- TMPRSS15 (transmembrane serine protease 15)
- ARF6 (ARF GTPase 6)
- SLFN12 (schlafen family member 12)
- CHIC2 (cysteine rich hydrophobic domain 2)
- PLS3 (plastin 3)
- AGTR1 (angiotensin II receptor type 1)
- IDI1 (isopentenyl-diphosphate delta isomerase 1)
- GREM1 (gremlin 1, DAN family BMP antagonist)
- PLA2G4C (phospholipase A2 group IVC)
- PRNP (prion protein (Kanno blood group))
- OR5I1 (olfactory receptor family 5 subfamily I member 1)
- SNPH (syntaphilin)
- ACSL4 (acyl-CoA synthetase long chain family member 4)
- FMO3 (flavin containing dimethylaniline monoxygenase 3)
- CALM2 (calmodulin 2)
- KCTD9 (potassium channel tetramerization domain containing 9)
- HIF1A (hypoxia inducible factor 1 subunit alpha)
- WDR1 (WD repeat domain 1)
- CDC42EP3 (CDC42 effector protein 3)
- THAP10 (THAP domain containing 10)
- TRAM2 (translocation associated membrane protein 2)
- CAVIN2 (caveolae associated protein 2)
- ACO1 (aconitase 1)
- ACTN4 (actinin alpha 4)
- RAB5A (RAB5A, member RAS oncogene family)
- ITGB1 (integrin subunit beta 1)
- FERMT2 (FERM domain containing kindlin 2)
- ADAM9 (ADAM metallopeptidase domain 9)
- COL4A5 (collagen type IV alpha 5 chain)
- MFGE8 (milk fat globule EGF and factor V/VIII domain containing)
- PDHB (pyruvate dehydrogenase E1 subunit beta)
- GTF2H5 (general transcription factor IIH subunit 5)
- PVR (PVR cell adhesion molecule)
- LIMA1 (LIM domain and actin binding 1)
- UAP1 (UDP-N-acetylglucosamine pyrophosphorylase 1)
- TNFSF4 (TNF superfamily member 4)
- QSOX1 (quiescin sulfhydryl oxidase 1)
- DNASE1L1 (deoxyribonuclease 1 like 1)
- ACTG2 (actin gamma 2, smooth muscle)
- GNG12 (G protein subunit gamma 12)
- FN3KRP (fructosamine 3 kinase related protein)
- IQGAP1 (IQ motif containing GTPase activating protein 1)
- CTNNA3 (catenin alpha 3)
- PSMC6 (proteasome 26S subunit, ATPase 6)
- DYNC1LI1 (dynein cytoplasmic 1 light intermediate chain 1)
- OR2J3 (olfactory receptor family 2 subfamily J member 3)
- RGS4 (regulator of G protein signaling 4)
- SEPTIN11 (septin 11)
- FKBP3 (FKBP prolyl isomerase 3)
- FKTN (fukutin)
- CPZ (carboxypeptidase Z)
- TEK (TEK receptor tyrosine kinase)
- CSRP1 (cysteine and glycine rich protein 1)
- NGF (nerve growth factor)
- SCN9A (sodium voltage-gated channel alpha subunit 9)
- ACTN1 (actinin alpha 1)
- ACOT9 (acyl-CoA thioesterase 9)
- GSG1 (germ cell associated 1)
- PTX3 (pentraxin 3)
- SMTN (smoothelin)
- FBXL5 (F-box and leucine rich repeat protein 5)
- TEX2 (testis expressed 2)
- SOCS5 (suppressor of cytokine signaling 5)
- MAP4K5 (mitogen-activated protein kinase kinase kinase kinase 5)
- CDH12 (cadherin 12)
- GRID2 (glutamate ionotropic receptor delta type subunit 2)
- SNUPN (snurportin 1)
- BACH1 (BTB domain and CNC homolog 1)
- TAGLN (transgelin)
- DNAJB4 (DnaJ heat shock protein family (Hsp40) member B4)
- AP4S1 (adaptor related protein complex 4 subunit sigma 1)
- SLC16A2 (solute carrier family 16 member 2)
- PEA15 (proliferation and apoptosis adaptor protein 15)
- DENND2A (DENN domain containing 2A)
- ILK (integrin linked kinase)
- PCID2 (PCI domain containing 2)
- TEX13B (testis expressed 13B)

Low expression (234):
BRD9, PMS2P2, KLHL24, ATP6V0B, SDHAF3, CRLF1, PIK3C2B, ALG3, MYO15B, CD1A, PTPN3, ZNF609, LYPLA2, MEF2C, FBXL14, GLP1R, HDHD3, LSG1, RNF123, TCF20, EIF2B5, RAPGEFL1, APC2, ARFGEF2, UBE4B,
SLC27A3, HAAO, SNX10, ADAM5, HNF4A, H2AC25, TPSAB1, TENT2, USP36, VWA1, SMG7, ALG6, OPLAH, RNASEL, MED18, NOL9, ELOA, SETD1B, RGL2, EI24, CADM3, SPAG6, ATP13A1, ANKRD17, ZBTB44,
LAPTM5, CD79B, BMP7, SRRM1, FLJ11710, ACTA1, TFRC, ZRSR2P1, FRAT2, CTSH, PRKCZ, DCPS, MCM3AP, SAFB2, SRRM2, PDPK1, ITGB7, MAFK, BRD2, FAF2, HESX1, MSX2, SURF1, DLGAP2, H4C6,
GPC4, MED22, JMJD6, SLC18A1, STAG3, PBOV1, GPR3, CACNA1B, SPEN, LMAN2, SFXN1, FOXO1, CLK4, ACOT8, RPRM, CCL13, MAML1, FOXJ3, DNAJC16, CERS4, POLR2A, CHRNA10, NETO2, IFT70A, ELMO3,
TOE1, LFNG, PMFBP1, NKRF, MAN1A2, RHBDD3, ID2, ABCC5, SULT1A1, CLCN2, HERC2, ARID1A, SPTBN2, RHD, AIF1, B3GALT4, IL23A, NBR2, NTS, GJA8, NF2, EP300, SLC2A11, CHD7, MSH3,
H2BC8, MAG, DFFA, NXF1, POLR2H, SPARCL1, GALNT12, SSTR2, MUTYH, PCDHB1, GABPB1-IT1, VPS11, PRDX2, MYH15, UBN1, GNAL, KIAA0319, MYO1F, DNAJC3, IFNA6, SRGAP3, IL1RAPL1, NCOA2, NBEAL2, GRB2,
TXNL4B, PIK3R1, PLCG2, FABP7, G0S2, SFPQ, DBT, MC2R, SLC28A3, BCL9, SAFB, ATP1B4, HYOU1, OLFM4, TFR2, SLC8A1, GPR25, CACNA2D2, GTF2F1, GTF3C2, UTRN, SST, ALG12, RLF, ELP6,
TMEM62, YLPM1, GRIK1, ZFP64, NPRL2, CYP3A43, RGS11, ZXDC, HELZ, ARID3A, ADRA2A, SYF2, PNPLA4, VPS28, SRSF8, GABRD, HRH2, HLA-DRB6, CIITA, PRDM9, KCNJ15, UTY, CANX, RRH, LRP5L,
STT3A, CHD1, RPS4Y1, ZMYND8, MANF, SLC35E2A, ERI3, CNTFR, DHX16, GRAP, PPP1R10, YJU2B, PSPC1, KMT2A, SAMD14, KCNK10, GPR19, PRR7, DEPDC5, RNF125, PRM1, MTF1, CNNM4, GRAMD1C, DHX30,
LHX5, EIF4G1, IQCH, FBXO2, XIAP, GRK6, ZNF236, TCP10L3, YRDC

Set: MFH-ino
A immortal human cell line cell that has the characteristics: Human fibrous histiocytoma. Showing fibroblastic- and histiocytic features. (Cell Line Ontology, CLO_0050084)
